Ldb1 (LIM domain binding 1) (part 2 of 3)
Mus musculus, TFLink, small- and large-scale evidence

Targets, continued:
Gm20521, Gm20532, Gm20661, Gm20715, Gm21411, Gm21738, Gm21961, Gm21974, Gm21992, Gm2237, Gm2381, Gm26938, Gm27021, Gm27029, Gm28042, Gm28044, Gm28047, Gm28374, Gm28778, Gm29394, Gm29427, Gm2a, Gm3164, Gm3646, Gm4131,
Gm42715, Gm42791, Gm42906, Gm43552, Gm43638, Gm43720, Gm4553, Gm49486, Gm49948, Gm5108, Gm5111, Gm5444, Gm5464, Gm5475, Gm5478, Gm7008, Gm826, Gm9776, Gm9955, Gm9958, Gmeb1, Gmeb2, Gmfg, Gmip, Gmppa,
Gmppb, Gmpr, Gmpr2, Gmps, Gna11, Gna15, Gnai2, Gnao1, Gnas, Gnat1, Gnat2, Gnaz, Gnb1, Gnb2, Gne, Gng10, Gng2, Gng5, Gng8, Gngt2, Gnl2, Gnl3, Gnmt, Gnpat, Gns,
Golga1, Golga2, Golga5, Golga7, Golgb1, Golph3l, Gorab, Gorasp1, Gorasp2, Gosr1, Got1, Gp1ba, Gpalpp1, Gpam, Gpank1, Gpat2, Gpat3, Gpat4, Gpatch2l, Gpatch3, Gpatch8, Gpbp1, Gpbp1l1, Gpc1, Gpc2,
Gpc4, Gpc6, Gpd1l, Gpd2, Gpr107, Gpr137, Gpr141, Gpr146, Gpr153, Gpr155, Gpr158, Gpr176, Gpr180, Gpr19, Gpr21, Gpr35, Gpr39, Gpr4, Gpr83, Gpr87, Gprasp1, Gprc5b, Gps1, Gps2, Gpsm1,
Gpsm2, Gpsm3, Gpt2, Gpx1, Gpx4, Gpx5, Gpx6, Gpx7, Gramd1a, Gramd1c, Gramd2b, Gramd4, Grap2, Grb2, Grb7, Grcc10, Greb1, Greb1l, Grhpr, Gria2, Gria4, Grid2ip, Grik2, Grik4, Grin1,
Grin2c, Grin3b, Grip1, Grk2, Grk4, Grk6, Grm1, Grm2, Grm4, Grm6, Grm7, Grm8, Grn, Grp, Grwd1, Gse1, Gsk3a, Gsk3b, Gskip, Gsr, Gsta3, Gsta4, Gstcd, Gstm7, Gsto2,
Gstt4, Gsx1, Gtf2a1, Gtf2b, Gtf2e1, Gtf2f1, Gtf2f2, Gtf2h1, Gtf2h2, Gtf2h3, Gtf2i, Gtf2ird1, Gtf2ird2, Gtf3a, Gtf3c1, Gtf3c4, Gtf3c5, Gtf3c6, Gtpbp1, Gtpbp2, Gtpbp3, Gtpbp4, Gtpbp6, Gtsf1l, Guca2a,
Gucd1, Guf1, Guk1, Gulp1, Gusb, Gyg1, Gypa, Gypc, Gys1, Gys2, Gzmd, Gzme, H13, H1f10, H1f4, H1f8, H2-Ab1, H2-K1, H2-M1, H2-M10.2, H2-Oa, H2-Q10, H2-T13, H2-T23, H2-T24,
H2-T25, H2ac11, H2ac13, H2ac18, H2ac20, H2ac22, H2ac23, H2ac25, H2ac4, H2ac6, H2ac7, H2ac8, H2aj, H2al3, H2ax, H2az1, H2az2, H2bc18, H2bc21, H2bc4, H2bc7, H3-3a, H3c2, H4c1, H6pd,
Hacd1, Hacd2, Hacd3, Hace1, Hadha, Hadhb, Haghl, Hap1, Harbi1, Hars2, Has3, Haspin, Haus2, Haus3, Haus5, Haus8, Hax1, Hba-x, Hbp1, Hcfc1, Hcfc1r1, Hcrtr1, Hdac1, Hdac4, Hdac5,
Hdac7, Hdc, Hdgf, Hdgfl2, Hdhd3, Hdlbp, Heatr3, Heatr6, Hebp2, Hectd1, Hectd2, Hectd4, Hecw2, Helb, Helz2, Hemgn, Hemk1, Hemk2, Hephl1, Herc1, Hes1, Hes2, Hes5, Hes6, Hexa,
Hexd, Hexim1, Hexim2, Heyl, Hfe, Hgf, Hgfac, Hgh1, Hgs, Hgsnat, Hhatl, Hhex, Hhipl1, Hif1a, Hif3a, Hilpda, Hint2, Hint3, Hip1, Hip1r, Hipk3, Hipk4, Hira, Hirip3, Hist1h2ap,
Hivep2, Hivep3, Hjurp, Hk1, Hkdc1, Hlcs, Hlf, Hlx, Hmbox1, Hmbs, Hmces, Hmcn1, Hmcn2, Hmg20a, Hmg20b, Hmga1, Hmgb1, Hmgb3, Hmgcr, Hmgn1, Hmgn2, Hmgn3, Hmgxb4, Hmmr, Hmox1,
Hmox2, Hnrnpa0, Hnrnpa2b1, Hnrnpa3, Hnrnpc, Hnrnpd, Hnrnpdl, Hnrnpf, Hnrnph1, Hnrnph2, Hnrnph3, Hnrnpk, Hnrnpl, Hnrnpll, Hnrnpm, Hnrnpr, Hoatz, Homer1, Homer3, Hook1, Hook2, Hook3, Hopx, Hormad1, Hoxa10,
Hoxa11, Hoxa7, Hoxa9, Hoxb1, Hoxb2, Hoxb3, Hoxb7, Hoxc4, Hoxd10, Hoxd3, Hoxd4, Hp, Hp1bp3, Hpca, Hpcal4, Hpd, Hpgd, Hpgds, Hpn, Hps1, Hps4, Hps5, Hpse, Hras, Hrct1,
Hrh3, Hrk, Hs2st1, Hs3st1, Hs3st2, Hs3st3a1, Hs6st3, Hscb, Hsd11b1, Hsd17b11, Hsd17b14, Hsd17b7, Hsd17b8, Hsd3b6, Hsd3b7, Hsdl1, Hsf2, Hsf4, Hsh2d, Hsp90aa1, Hsp90ab1, Hsp90b1, Hspa12a, Hspa14, Hspa1a,
Hspa1b, Hspa1l, Hspa2, Hspa4l, Hspa5, Hspa8, Hspa9, Hspb2, Hspb6, Hspd1, Hspe1, Hspg2, Htr1a, Htr5a, Htr5b, Htr7, Htra1, Hus1, Huwe1, Hyal2, Hyal3, Hycc1, Hycc2, Hyi, Hyou1,
Hypk, Iars2, Ibtk, Icam1, Icam2, Icam4, Icam5, Ice2, Icmt, Id2, Id3, Id4, Ide, Idh1, Idh2, Idh3b, Idh3g, Idi1, Idnk, Ido1, Idua, Ier2, Ier5, Ier5l, Iffo1,
Ifi211, Ifi213, Ifi30, Ifitm10, Ifitm3, Ifitm5, Ifna11, Ifna14, Ifna4, Ifnar2, Ifngr1, Ifngr2, Ifnlr1, Ifrd1, Ifrd2, Ift122, Ift172, Ift20, Ift27, Ift38, Ift46, Ift52, Ift54, Ift57, Ift80,
Iftap, Igdcc3, Igdcc4, Igf1, Igf2, Igf2bp1, Igf2bp2, Igf2bp3, Igfals, Igfbp4, Igfbpl1, Igha, Ighv1-18, Ighv1-84, Ighv14-4, Ighv2-6, Ighv3-4, Ighv6-4, Ighv7-1, Ighv8-4, Igkv5-48, Igkv7-33, Iglon5, Igsf10, Igsf11,
Igsf5, Igsf8, Igsf9, Ikbkb, Ikbke, Ikbkg, Ikzf2, Ikzf5, Il10rb, Il11, Il12a, Il17ra, Il17rc, Il19, Il1r1, Il1r2, Il1rap, Il1rl1, Il20rb, Il33, Il36a, Il3ra, Il4, Il4i1, Il6,
Il6ra, Il6st, Ilk, Ilkap, Imp3, Imp4, Impa2, Impact, Impdh1, Impdh2, Inava, Inca1, Incenp, Inf2, Ing1, Ing2, Ing4, Ing5, Inhbe, Inhca, Inka1, Inka2, Ino80, Ino80c, Ino80e,
Inpp1, Inpp4a, Inpp5b, Inpp5f, Ins2, Insc, Insig2, Insr, Insyn2b, Ints1, Ints10, Ints11, Ints12, Ints13, Ints2, Ints3, Ints4, Ints6, Ints7, Ints8, Invs, Ip6k1, Ip6k2, Ipmk, Ipo11,
Ipo13, Ipo4, Ipo8, Ipo9, Ipp, Ippk, Iqcb1, Iqcf4, Iqcg, Iqch, Iqcj, Iqgap2, Iqschfp, Iqsec3, Irag1, Irag2, Irak1bp1, Irak2, Irak3, Irak4, Ireb2, Irf1, Irf2bp1, Irf2bp2, Irf2bpl,
Irf5, Irf7, Irf9, Irgm1, Isca1, Iscu, Isg20, Isl1, Isl2, Islr, Ist1, Isy1, Isyna1, Itch, Itga2b, Itga3, Itga4, Itga5, Itga9, Itgal, Itgb1bp1, Itgb3, Itgb4, Itgb5, Itgb8,
Itih4, Itln1, Itm2a, Itm2b, Itpa, Itpk1, Itpka, Itpkb, Itpkc, Itpr1, Itpr2, Itpr3, Itprid2, Itprip, Itpripl1, Itpripl2, Itsn1, Ivd, Izumo1, Izumo4, Jade1, Jak1, Jakmip1, Jam2, Jam3,
Jdp2, Jkamp, Jmjd1c, Jmjd4, Jmjd7, Josd1, Josd2, Jpt1, Jtb, Jun, Junb, Jup, Kalrn, Kank1, Kank3, Kansl1, Kansl1l, Kansl2, Kansl3, Kars1, Kat14, Kat2a, Kat2b, Kat5, Kat6a,
Kat6b, Katna1, Katnal1, Katnbl1, Katnip, Kazald1, Kbtbd2, Kbtbd3, Kbtbd6, Kbtbd7, Kcna7, Kcnab3, Kcnb1, Kcnc1, Kcnc2, Kcnc3, Kcnh2, Kcnh3, Kcnh6, Kcnh7, Kcnh8, Kcnip1, Kcnip2, Kcnip4, Kcnj1,
Kcnj12, Kcnk12, Kcnk4, Kcnk5, Kcnmb4, Kcnn2, Kcnq2, Kcnq3, Kcnq5, Kcnrg, Kcns2, Kcnt1, Kcp, Kctd12, Kctd13, Kctd15, Kctd17, Kctd18, Kctd20, Kctd21, Kctd3, Kctd5, Kctd7, Kctd9, Kdelr1,
Kdf1, Kdg4, Kdm1a, Kdm1b, Kdm2b, Kdm3a, Kdm4a, Kdm4b, Kdm4c, Kdm5b, Kdm5c, Kdm6a, Keap1, Kel, Khdrbs1, Khdrbs2, Khk, Khnyn, Khsrp, Kiaa0100, Kiaa1522, Kif12, Kif14, Kif15, Kif16b,
Kif18b, Kif19a, Kif1a, Kif1c, Kif20a, Kif20b, Kif21b, Kif24, Kif3a, Kif3b, Kif3c, Kif5a, Kif6, Kifc1, Kifc2, Kifc3, Kifc5b, Kitl, Kiz, Kl, Klc2, Klc4, Klf10, Klf13, Klf16,
Klf2, Klf3, Klf4, Klf7, Klf8, Klhdc3, Klhdc4, Klhdc8b, Klhdc9, Klhl14, Klhl15, Klhl22, Klhl24, Klhl25, Klhl28, Klhl34, Klhl35, Klhl6, Klhl7, Klhl8, Klk1b9, Klrb1, Klrb1a, Klrd1, Klrg1,
Kmo, Kmt2a, Kmt2b, Kmt2d, Kmt2e, Kmt5a, Kmt5b, Kmt5c, Kndc1, Knl1, Kntc1, Kpna1, Kpna2, Kpna3, Kpna6, Kpna7, Kpnb1, Kptn, Krabd3, Kras, Kremen1, Kri1, Krt13, Krt14, Krt17,
Krt19, Krt32, Krt36, Krt74, Krt8, Krt86, Krt9, Krtap10-34, Krtap13-22, Krtap15-1, Krtap2-22, Krtap28-13, Krtap3-2, Krtap31-2, Krtap4-27, Krtcap2, Krtcap3, Ktn1, Kxd1, Kyat3, L3hypdh, L3mbtl1, L3mbtl2, Lacc1, Lactb2,
Lad1, Lage3, Lair1, Lama2, Lama3, Lama5, Lamb1, Lamb2, Lamb3, Lamc2, Lamc3, Lamp5, Lamtor1, Lamtor2, Lancl1, Lancl2, Lap3, Laptm4a, Laptm4b, Large1, Large2, Larp1, Larp4, Larp4b, Larp6,
Larp7, Lars2, Las1l, Lasp1, Lat, Lat2, Lats1, Lats2, Layn, Lbr, Lbx2, Lca5, Lcat, Lce1e, Lce1g, Lck, Lcmt2, Lcor, Lcorl, Lcp1, Lctl, Ldaf1, Ldah, Ldb1, Ldha,
Ldhal6b, Ldhb, Ldhc, Ldlr, Ldlrad4, Ldlrap1, Leap2, Lef1, Lefty2, Lemd3, Leng8, Lepr, Letm1, Letmd1, Lfng, Lgals1, Lgals2, Lgals4, Lgals8, Lgi3, Lgi4, Lgmn, Lgr5, Lgr6, Lhfpl2,
Lhfpl5, Lhfpl6, Lhfpl7, Lhpp, Lhx1, Lhx3, Lhx6, Lhx9, Lias, Lig3, Lig4, Lilra6, Lima1, Limch1, Limk1, Limk2, Lims1, Lin28a, Lin54, Lin7b, Lin7c, Lins1, Lipa, Liph, Litaf,
Litafd, Lix1l, Llgl1, Llgl2, Lman2, Lman2l, Lmbr1, Lmf2, Lmln, Lmna, Lmnb1, Lmnb2, Lmo1, Lmo4, Lmo7, Lmod1, Lmtk2, Lmtk3, Lmx1a, Lnpep, Lnpk, Lnx2, Lonp1, Lonp2, Lonrf1,
Loxl3, Lpar2, Lpar6, Lpcat3, Lpin2, Lpl, Lpo, Lpp, Lrfn4, Lrif1, Lrig1, Lrig2, Lrp1, Lrp11, Lrp12, Lrp1b, Lrp3, Lrp6, Lrp8, Lrr1, Lrrc1, Lrrc14, Lrrc15, Lrrc18, Lrrc19,
Lrrc2, Lrrc23, Lrrc24, Lrrc27, Lrrc28, Lrrc32, Lrrc36, Lrrc39, Lrrc4, Lrrc41, Lrrc42, Lrrc45, Lrrc46, Lrrc47, Lrrc49, Lrrc56, Lrrc57, Lrrc58, Lrrc71, Lrrc74b, Lrrc75a, Lrrc75b, Lrrc8a, Lrrc8b, Lrrc8c,
Lrrc8d, Lrrcc1, Lrrfip2, Lrrk2, Lrrn4, Lrrtm3, Lrsam1, Lrtm1, Lrwd1, Lsamp, Lsg1, Lsm1, Lsm14a, Lsm14b, Lsm2, Lsp1, Lss, Lta4h, Ltbp1, Ltbp2, Ltbp4, Ltbr, Luc7l, Luc7l2, Luc7l3,
Luzp1, Ly6c2, Ly6g5b, Ly6g6c, Ly6g6d, Ly6g6f, Ly6m, Ly75, Ly9, Ly96, Lyl1, Lypd1, Lypd2, Lypd6, Lypla2, Lyrm2, Lyrm4, Lyrm7, Lysmd1, Lztfl1, Lztr1, Macf1, Maco1, Macroh2a1, Mad1l1,
Mad2l1bp, Mad2l2, Madcam1, Madd, Maea, Maf, Maf1, Mafa, Maff, Mafg, Mafk, Magea14, Mageb3, Maged1, Magi3, Magoh, Mak16, Malrd1, Malsu1, Mamdc4, Mamld1, Mamstr, Man1b1, Man1c1, Man2b1,
Man2c1, Maneal, Manf, Map1a, Map1lc3a, Map1lc3b, Map1s, Map2, Map2k1, Map2k2, Map2k3, Map2k4, Map2k5, Map2k6, Map2k7, Map3k1, Map3k10, Map3k12, Map3k14, Map3k2, Map3k20, Map3k3, Map3k4, Map3k5, Map3k7,
Map4, Map4k2, Map4k3, Map4k4, Map4k5, Map7d1, Map7d2, Map9, Mapda, Mapk1, Mapk11, Mapk14, Mapk1ip1l, Mapk3, Mapk4, Mapk6, Mapk7, Mapk8ip1, Mapk8ip2, Mapk8ip3, Mapk9, Mapkap1, Mapkapk2, Mapkapk5, Mapkbp1,
Mapre1, Mapre2, Mapre3, Marchf2, Marchf3, Marchf4, Marchf5, Marchf7, Marchf8, Marf1, Mark2, Mark3, Mark4, Mars1, Marveld2, Marveld3, Maskbp3, Masp1, Mast2, Mast3, Mastl, Mat2a, Matcap1, Matn3, Matr3,
Mau2, Max, Mbd3, Mbd4, Mbd5, Mbd6, Mblac1, Mbnl1, Mboat2, Mboat7, Mbtd1, Mc4r, Mcam, Mcc, Mcee, Mcf2l, Mcl1, Mcm10, Mcm3ap, Mcm4, Mcm6, Mcm7, Mcm8, Mcmbp, Mcph1,
Mcpt2, Mcpt8, Mcrs1, Mcur1, Mdc1, Mdfi, Mdk, Mdm2, Mdm4, Mdn1, Me1, Me2, Mea1, Meaf6, Meak7, Mecom, Mecr, Med1, Med11, Med12, Med13, Med13l, Med14, Med16, Med17,
Med22, Med24, Med25, Med26, Med27, Med29, Med30, Med4, Med8, Mef2c, Megf6, Megf8, Megf9, Mei4, Meioc, Meis2, Meis3, Memo1, Mepce, Mertk, Mesd, Mest, Metap1d, Metap2, Mettl1,
Mettl13, Mettl14, Mettl16, Mettl17, Mettl2, Mettl25, Mettl25b, Mettl26, Mettl28, Mettl5, Mettl9, Mex3a, Mfap1a, Mfap1b, Mfap2, Mfap3, Mfap3l, Mff, Mfge8, Mfn1, Mfn2, Mfsd11, Mfsd2a, Mfsd8, Mga,
Mgam, Mgat1, Mgat2, Mgat4b, Mgat4d, Mgat4f, Mgat5, Mgat5b, Mgl2, Mgme1, Mgmt, Mgrn1, Mgst2, Mgst3, Mia3, Mib2, Mical1, Mical2, Mical3, Micall1, Micall2, Micos13, Micu1, Micu2, Mideas,
Midn, Mief2, Mier1, Mif4gd, Miga1, Miga2, Miip, Milr1, Mims1, Minar1, Mindy1, Mink1, Mipep, Mipol1, Mis12, Mis18a, Mis18bp1, Misp3, Mitd1, Mki67, Mkln1, Mknk2, Mkrn1, Mkx, Mlec,
Mlf2, Mlh1, Mlip, Mllt10, Mllt11, Mllt3, Mllt6, Mmaa, Mmab, Mmadhc, Mmgt2, Mmp11, Mmp14, Mmp16, Mmp1b, Mmp24, Mmp25, Mmp9, Mms19, Mms22l, Mnat1, Mnt, Mnx1, Mob1a, Mob3a,
Mob4, Mocos, Mocs1, Mocs2, Mocs3, Mogat1, Mon1b, Morc2a, Morc3, Morc4, Morn3, Morn5, Mospd2, Mpc1, Mpc2, Mpdu1, Mpdz, Mphosph10, Mphosph6, Mphosph9, Mpi, Mplkip, Mpnd, Mpp2, Mpp3,
Mpp4, Mpped1, Mpped2, Mprip, Mpst, Mptx2, Mpv17l2, Mpz, Mpzl1, Mpzl3, Mr1, Mrap, Mras, Mrc2, Mre11a, Mrgprh, Mri1, Mrm3, Mrnip, Mroh1, Mroh2a, Mroh8, Mrpl1, Mrpl10, Mrpl12,
Mrpl13, Mrpl16, Mrpl17, Mrpl19, Mrpl2, Mrpl20, Mrpl23, Mrpl24, Mrpl27, Mrpl28, Mrpl30, Mrpl32, Mrpl33, Mrpl34, Mrpl35, Mrpl36, Mrpl37, Mrpl38, Mrpl40, Mrpl46, Mrpl47, Mrpl48, Mrpl49, Mrpl51, Mrpl52,
Mrpl54, Mrpl55, Mrpl57, Mrpl58, Mrpl9, Mrps10, Mrps11, Mrps14, Mrps16, Mrps17, Mrps18b, Mrps22, Mrps23, Mrps26, Mrps31, Mrps33, Mrps34, Mrps7, Mrps9, Mrrf, Mrs2, Mrtfa, Mrtfb, Mrto4, Ms4a1,
Msantd2, Msgn1, Msh3, Msh4, Msh5, Msh6, Msi1, Msl1, Msl2, Msl3, Msmb, Msmo1, Msra, Msrb2, Msrb3, Mst1, Msto1, Mt2, Mta1, Mta3, Mtarc1, Mtarc2, Mtbp, Mtch1, Mtch2,
Mtcl1, Mtcl2, Mtcl3, Mtco2, Mtdh, Mterf2, Mtf1, Mtf2, Mtfmt, Mtfr1, Mtfr1l, Mtg1, Mtg2, Mthfd1l, Mthfd2, Mthfr, Mtif2, Mtif3, Mtln, Mtmr12, Mtmr14, Mtmr3, Mtmr4, Mtnap1, Mtnd1,
Mtnd2, Mtnd5, Mtnr1a, Mtpn, Mtrex, Mtss1, Mtss2, Mttp, Mturn, Mtus1, Mtx1, Muc19, Muc2, Muc5b, Mucl1, Mul1, Mus81, Mutyh, Mvb12a, Mvb12b, Mvd, Mvp, Mx2, Mxd3, Mxd4,
Mxi1, Myadm, Myadml2, Mybbp1a, Mybl2, Mybpc1, Mybphl, Myc, Mycbp, Myct1, Myd88, Myg1, Myh10, Myh3, Myh6, Myh7, Myh9, Myl12a, Myl4, Myl6, Myl9, Mylk3, Mylpf, Mymx, Myo10,
Myo15b, Myo18a, Myo1g, Myo1h, Myo5a, Myo6, Myo7a, Myo9a, Myo9b, Myocd, Myocos, Myom1, Myorg, Mypop, Myrip, Mysm1, Myt1, Myt1l, Myzap, Mzt1, N4bp2, N4bp2l1, N4bp2l2, Naa10, Naa15,
Naa20, Naa30, Naa35, Naa38, Naa40, Naa50, Naa80, Nab1, Nab2, Nabp1, Nabp2, Naca, Nacad, Nacc2, Nadk, Nadk2, Nadsyn1, Nae1, Naga, Naglu, Nagpa, Naip1, Naip6, Nanog, Nanp,
Nap1l4, Napa, Napepld, Napg, Narf, Nars1, Nars2, Nasp, Nat10, Nat2, Nat8l, Nat9, Natd1, Nav1, Nav2, Nav3, Naxd, Naxe, Nbea, Nbeal1, Nbeal2, Nbn, Nbr1, Ncald, Ncam1,
Ncapd2, Ncapg, Ncaph, Ncaph2, Ncbp2, Ncbp2as2, Ncdn, Nceh1, Ncf1, Ncf2, Ncf4, Nck2, Nckap1, Nckipsd, Ncoa2, Ncoa4, Ncoa5, Ncoa7, Ncs1, Ncstn, Ndc80, Nde1, Ndel1, Ndfip1, Ndn,
Ndor1, Ndrg1, Ndrg3, Ndufa12, Ndufa13, Ndufa5, Ndufa7, Ndufa9, Ndufab1, Ndufaf1, Ndufaf2, Ndufaf3, Ndufaf8, Ndufb3, Ndufb6, Ndufb7, Ndufb8, Ndufb9, Ndufc1, Ndufs1, Ndufs2, Ndufs5, Ndufs7, Ndufs8, Ndufv1,
Neb, Necab3, Necap1, Necap2, Nectin2, Nectin3, Nectin4, Nedd4, Nedd8, Nefh, Nefm, Neil1, Neil2, Neil3, Nek2, Nek3, Nek4, Nek6, Nek9, Nelfa, Nelfb, Nelfcd, Nelfe, Nell1, Nell2,
Neu1, Neurl1a, Neurl3, Neurl4, Neurod4, Nexn, Nf2, Nfam1, Nfat5, Nfatc2, Nfatc3, Nfatc4, Nfe2l1, Nfe2l2, Nfe2l3, Nfic, Nfix, Nfkb2, Nfkbib, Nfkbil1, Nfkbiz, Nfrkb, Nfs1, Nfx1, Nfya,
Nfyb, Nfyc, Ngdn, Ngf, Ngly1, Nhlrc3, Nhlrc4, Niban2, Niban3, Nif3l1, Nifk, Ninj2, Ninl, Nip7, Nipa2, Nipal3, Nisch, Nit1, Nit2, Nkapd1, Nkiras2, Nkrf, Nktr, Nkx1-1, Nkx3-1,
Nle1, Nlgn2, Nlk, Nlrc5, Nlrp12, Nlrp2, Nmbr, Nme1, Nme2, Nme3, Nme4, Nme5, Nme6, Nme7, Nmnat1, Nmnat3, Nmral1, Nmrk2, Nmt1, Nnat, Nnt, Noa1, Noazfp, Nob1, Nobox,
Noc3l, Nod1, Nod2, Nol11, Nol3, Nol4, Nol7, Nolc1, Nono, Nop14, Nop53, Nop56, Nop58, Nop9, Nos1ap, Nos2, Nos3, Nosip, Nostrin, Notch4, Notum, Nova1, Noxo1, Npas1, Npas2,
Npcd, Npdc1, Npepps, Npffr2, Nphp1, Nphp4, Npl, Nploc4, Npm1, Nppb, Npr1, Npr2, Nprl2, Nprl3, Nps, Nptxr, Npy2r, Nr0b2, Nr1d1, Nr1d2, Nr1h2, Nr1h3, Nr1h5, Nr2c1, Nr2c2,
Nr2c2ap, Nr2e1, Nr2f2, Nr2f6, Nr3c2, Nr4a1, Nr4a2, Nr4a3, Nr6a1, Nrarp, Nras, Nrbp1, Nrdc, Nrep, Nrf1, Nrip1, Nrip2, Nrl, Nrxn1, Nrxn2, Nrxn3, Nsa2, Nsd3, Nsf, Nsfl1c,
Nsg1, Nsg2, Nsl1, Nsmaf, Nsmce1, Nsmce4a, Nsmf, Nsun4, Nsun6, Nt5c, Nt5c2, Nt5c3, Nt5dc1, Nt5e, Nt5m, Ntan1, Nthl1, Ntmt1, Ntn1, Ntn3, Ntn5, Ntng2, Ntpcr, Ntrk3, Nts,
Nuak1, Nub1, Nubp1, Nubpl, Nucb1, Nucks1, Nucleolin, Nudcd1, Nudcd2, Nudcd3, Nudt1, Nudt12, Nudt13, Nudt17, Nudt19, Nudt21, Nudt3, Nudt5, Nudt6, Nudt7, Nuf2, Nufip1, Nufip2, Nuggc, Numa1,
Numbl, Nup133, Nup153, Nup155, Nup214, Nup37, Nup42, Nup50, Nup54, Nup58, Nup85, Nup88, Nus1, Nutf2, Nvl, Nxf1, Nxnl2, Nxpe3, Nxph1, Nxph3, Nyap2, Oard1, Oas1h, Oas2, Oas3,
Oasl1, Oat, Oaz1, Oaz3, Obi1, Obp2a, Obsl1, Oc90, Ocel1, Ociad2, Odad1, Odad4, Odc1, Odf2, Odf2l, Odr4, Oga, Ogdhl, Ogfod1, Ogfod2, Ogfr, Ogg1, Ogn, Ogt, Oit3,
Ola1, Olfm1, Olfm3, Olfml3, Olfr403, Olr1, Omd, Omg, Onecut1, Onecut3, Oosp2, Oplah, Opn1mw, Opn3, Oprm1, Optn, Or10ag2, Or10ak16, Or10g1b, Or12k5, Or13j1, Or14c46, Or14j7, Or1ad1, Or2ad1,
Or2ag16, Or2ag1b, Or2ag2, Or2at4, Or2f2, Or2w4, Or2y16, Or4c119, Or4c3d, Or4x6, Or51a6, Or51k7, Or52n5, Or52u1, Or5ar1, Or5d14, Or6ae1, Or6b9, Or6c217, Or6c66, Or7a36, Or7g28, Or8k33, Or8u10, Or9m1b,
Orai1, Orai2, Orc1, Orc3, Orc4, Orc5, Orc6, Ormdl1, Osbp, Osbp2, Osbpl1a, Osbpl5, Osbpl6, Osbpl8, Osbpl9, Oscp1, Osgep, Osgepl1, Osgin1, Osgin2, Osmr, Ost4, Ostc, Ostm1, Otoa,
Otog, Otop2, Otop3, Otos, Otub1, Otud4, Otud5, Otud6b, Otud7a, Otulin, Otx1, Oxa1l, Oxct1, Oxld1, Oxnad1, Oxsm, Oxsr1, P2rx1, P2rx2, P2rx4, P2rx5, P2rx6, P2ry14, P3h1, P3h2,
P3h3, P3h4, P4ha2, P4ha3, P4hb, Pabir1, Pabpc1, Pabpc1l, Pabpc4, Pabpn1, Pabpn1l, Pacs1, Pacs2, Pacsin2, Pacsin3, Padi6, Paf1, Pafah1b1, Pafah1b3, Pafah2, Pag1, Pagr1a, Pagr1b, Paip2, Paip2b,
Pak4, Palb2, Palld, Palm, Pam, Pam16, Pan3, Pank2, Pank4, Panx1, Paox, Papln, Papola, Papolb, Paqr3, Paqr5, Paqr8, Pard3, Pard6a, Parg, Park7, Parl, Parp11, Parp12, Parp3,
Parp6, Parp9, Parpbp, Parva, Parvb, Pask, Pate1, Pate2, Patj, Patz1, Pax3, Pax4, Pax5, Pax7, Paxbp1, Paxip1, Paxx, Pbk, Pbld1, Pbld2, Pbrm1, Pbx3, Pcare, Pcbd1, Pcbd2,
Pcbp1, Pcbp3, Pcbp4, Pcca, Pcdh1, Pcdh10, Pcdh12, Pcdh15, Pcdh18, Pcdh19, Pcdh7, Pcdh9, Pcdha8, Pcdhga4, Pcdhgb4, Pcdhgc4, Pced1a, Pcf11, Pcgf1, Pcgf2, Pcgf5, Pcid2, Pcif1, Pclo, Pcm1,
Pcmt1, Pcmtd1, Pcmtd2, Pcna, Pcnp, Pcnt, Pcnx3, Pcnx4, Pcolce, Pcp4l1, Pcsk1, Pcsk4, Pcsk6, Pcx, Pcyox1, Pcyt1a, Pcyt1b, Pcyt2, Pdap1, Pdcd10, Pdcd2, Pdcd2l, Pdcd5, Pdcd6, Pdcd7,
Pdcl3, Pde10a, Pde11a, Pde4a, Pde4c, Pde4d, Pde5a, Pde6c, Pde6d, Pde6g, Pde7b, Pde9a, Pdf, Pdgfa, Pdgfb, Pdhb, Pdhx, Pdia2, Pdia3, Pdia5, Pdk1, Pdk2, Pdlim2, Pdlim3, Pdlim4,
Pdlim7, Pdp1, Pdrg1, Pds5a, Pds5b, Pdss2, Pdxdc1, Pdxp, Pdzd11, Pdzd2, Pdzk1, Pdzrn3, Pea15a, Peak1, Pear1, Pebp1, Pecam1, Peds1, Pef1, Peg10, Peg3, Peli1, Pelo, Pemt, Pepd,
Pepf, Per1, Perp, Pes1, Pet117, Pex1, Pex10, Pex11a, Pex11g, Pex13, Pex3, Pex6, Pex7, Pf4, Pfas, Pfdn2, Pfdn4, Pfdn5, Pfdn6, Pfkfb2, Pfkfb3, Pfkfb4, Pfkl, Pfkm, Pfn1,
Pgam1, Pgap1, Pgap2, Pgap3, Pgap6, Pgbd5, Pgk1, Pgm1, Pgm2l1, Pgm3, Pgp, Pgpep1, Pgs1, Phactr3, Phactr4, Phax, Phb1, Phb2, Phc2, Pheta1, Pheta2, Phf1, Phf10, Phf12, Phf14,
Phf19, Phf2, Phf20, Phf21a, Phf21b, Phf3, Phf5a, Phf7, Phf8, Phkb, Phkg1, Phkg2, Phlda2, Phlda3, Phldb1, Phospho1, Phpt1, Phrf1, Phtf1, Phtf2, Phxr4, Phyh, Phyhd1, Phyhip, Phykpl,
Pi4k2b, Pi4ka, Pi4kb, Pias1, Pias2, Pias3, Pias4, Picalm, Pick1, Pid1, Pidd1, Pierce2, Piezo1, Piga, Pigb, Pigc, Pigk, Pigl, Pign, Pigo, Pigp, Pigq, Pigu, Pigv, Pigw,
Pigx, Pigyl, Pih1d1, Pih1d2, Pik3ca, Pik3cg, Pik3ip1, Pik3r1, Pik3r2, Pik3r3, Pik3r4, Pikfyve, Pim3, Pin1, Pink1, Pip4k2b, Pip4k2c, Pip4p1, Pip4p2, Pipox, Pithd1, Pitpnm1, Pitpnm2, Pitpnm3, Pitx1,
Pitx2, Pitx3, Piwil4, Pja2, Pkd1l2, Pkdcc, Pkhd1l1, Pkia, Pkig, Pklr, Pkn1, Pkn2, Pkn3, Pknox1, Pknox2, Pkp4, Pla2g10, Pla2g12a, Pla2g2a, Pla2g4d, Pla2g4f, Pla2g5, Pla2g6, Plaa, Plaat3,
Plac1, Plac8, Plag1, Plat, Plaur, Plb1, Plbd1, Plbd2, Plcb2, Plcb4, Plcd3, Plcd4, Plcg1, Plch2, Plcxd1, Plcxd2, Pld1, Pld2, Pld3, Pld6, Plec, Plekha1, Plekha4, Plekha5, Plekha6,
Plekha7, Plekha8, Plekhb1, Plekhb2, Plekhd1, Plekhf2, Plekhg2, Plekhg5, Plekhh3, Plekhm2, Plekhm3, Plg, Plin3, Plk2, Plk3, Plk4, Plpp1, Plpp2, Plpp4, Plpp5, Plppr3, Plrg1, Plscr1l1, Plscr2, Plscr3,
Pltp, Plvap, Plxna1, Plxna2, Plxnb1, Pmm2, Pmp22, Pmpcb, Pms1, Pmvk, Pnisr, Pnma2, Pnn, Pno1, Pnpla2, Pnpla7, Pnpla8, Pnpo, Pnpt1, Pnrc1, Pnrc2, Poc1a, Poc5, Podn, Podnl1,
Podxl2, Pofut1, Pofut2, Pogz, Pola2, Polb, Pold2, Pold4, Poldip2, Poldip3, Pole3, Pole4, Polg, Polg2, Polk, Polm, Poln, Polr1a, Polr1b, Polr1c, Polr1e, Polr1h, Polr1has, Polr2a, Polr2b,
Polr2d, Polr2e, Polr2f, Polr2g, Polr2i, Polr2j, Polr2k, Polr2l, Polr3a, Polr3b, Polr3d, Polr3e, Polr3gl, Polr3k, Polrmt, Pom121, Pomgnt1, Pomt1, Pomt2, Pop1, Pop5, Pop7, Popdc2, Popdc3, Por,
Postn, Pot1a, Pou2af3, Pou2f1, Pou2f2, Pou5f1, Pou6f1, Ppa1, Ppa2, Ppan, Ppara, Ppard, Ppat, Ppcs, Ppdpf, Ppef2, Ppfia1, Ppfia3, Ppfia4, Ppfibp2, Ppia, Ppie, Ppif, Ppig, Ppih,
Ppil2, Ppil3, Ppil4, Ppip5k1, Ppm1a, Ppm1b, Ppm1d, Ppm1h, Ppm1k, Ppm1l, Ppm1m, Ppme1, Ppox, Ppp1ca, Ppp1cb, Ppp1cc, Ppp1r10, Ppp1r11, Ppp1r12a, Ppp1r12c, Ppp1r13b, Ppp1r13l, Ppp1r14b, Ppp1r15a, Ppp1r15b,
Ppp1r16a, Ppp1r16b, Ppp1r18, Ppp1r2, Ppp1r21, Ppp1r35, Ppp1r36, Ppp1r3d, Ppp1r3e, Ppp1r8, Ppp1r9a, Ppp1r9b, Ppp2ca, Ppp2cb, Ppp2r2b, Ppp2r2c, Ppp2r2d, Ppp2r3a, Ppp2r3d, Ppp3ca, Ppp3cb, Ppp3cc, Ppp3r1, Ppp4c, Ppp4r1,
Ppp4r3b, Pprc1, Ppt2, Ppwd1, Pqbp1, Pradc1, Pram1, Prame62, Pramel7, Prc1, Prcc, Prcd, Prcp, Prdm1, Prdm11, Prdm15, Prdm16, Prdm2, Prdm4, Prdm6, Prdx1, Prdx2, Prdx3, Preb, Prelid3a,
Prep, Prex1, Prickle1, Prickle2, Prickle3, Prim2, Prima1, Primpol, Prkab1, Prkab2, Prkacb, Prkag2, Prkag3, Prkar1a, Prkar1b, Prkar2a, Prkcd, Prkce, Prkch, Prkci, Prkcz, Prkd2, Prkd3, Prkdc, Prkg2,
Prkx, Prl7a1, Prl8a9, Prlhr, Prlr, Prmt3, Prmt5, Prmt7, Prnd, Proc, Proca1, Prodh, Prokr1, Prom1, Prorsd1, Proser1, Proser3, Prox1, Prpf18, Prpf19, Prpf38a, Prpf38b, Prpf39, Prpf4, Prpf40a,
Prpf40b, Prpf4b, Prps1l3, Prpsap2, Prr11, Prr12, Prr13, Prr14, Prr15, Prr15l, Prr19, Prr22, Prr29, Prr3, Prr5, Prrc2a, Prrc2b, Prrc2c, Prrg1, Prrg2, Prrt4, Prrx2, Prss33, Prss34, Prss36,
Prss44, Prss48, Prss51, Prss53, Prss55, Prtg, Prtn3, Prune2, Prxl2a, Prxl2b, Psap, Psd, Psen2, Psenen, Psip1, Psma1, Psma2, Psma3, Psma4, Psma5, Psma6, Psma7, Psmb2, Psmb3, Psmb6,
Psmb7, Psmb9, Psmc2, Psmc3, Psmc3ip, Psmd11, Psmd13, Psmd14, Psmd2, Psmd4, Psmd5, Psmd7, Psme2, Psme3, Psme3ip1, Psme4, Psmf1, Psmg1, Pspc1, Psrc1, Pstk, Pstpip1, Ptbp1, Ptbp2, Ptbp3,
Ptcd3, Ptch1, Ptch2, Ptdss2, Pten, Ptgdr2, Ptger1, Ptger2, Ptges3, Ptges3l, Ptgfrn, Ptgis, Ptgr2, Ptgr3, Ptgs1, Pth2, Ptk2b, Ptma, Ptms, Ptov1, Ptp4a1, Ptp4a2, Ptp4a3, Ptpa, Ptpn12,
Ptpn14, Ptpn18, Ptpn2, Ptpn3, Ptpn5, Ptpn6, Ptpn9, Ptprcap, Ptpre, Ptprj, Ptprm, Ptprn, Ptprn2, Ptprs, Ptrh1, Ptrh2, Pttg1ip, Puf60, Pum1, Pum2, Pum3, Pura, Pus1, Pus10, Pus3
